Transcription factor: CTCFL (CCCTC-binding factor like) (part 2 of 7)
Species: Homo sapiens
Database: UniBind robust binding sites
Method: ChIP-seq peaks with a well-placed motif match, within 1000 bases of a transcription start site; from most of the collection's experiments

Genes with a site, most supported first, continued:
FBXL8, NOL3, ELMO3, FBXL9P, TMEM208, SLC9A5, PLEKHG4, LRRC36, KCTD19, TPPP3, HSD11B2, AC009061.1, ATP6V0D1, ATP6V0D1-DT, RIPOR1, AC027682.6, CTCF, LOC100505942, AC027682.4, CARMIL2, GFOD2, THAP11, NRN1L, LCAT, DPEP3,
DPEP2, DUS2, DDX28, NFATC3, SLC7A6, SMPD3, TANGO6, VPS4A, PDF, NIP7, COG8, TERF2, NFAT5, MIR1538, NOB1, EXOSC6, ST3GAL2, FCSK, CALB2, TLE7, AC010547.2, PHLPP2, AC009097.4, AP1G1, ATXN1L,
ZNF821, DHODH, FA2H, ZNRF1, AC099508.1, BCAR1, CFDP1, AC009163.7, TMEM170A, ENSG00000261717, ENSG00000291051, WWOX, CDYL2, ATMIN, ENSG00000260213, GAN, ENSG00000289067, CMIP, MPHOSPH6, ENSG00000261029, HSBP1, CDH13-AS2, ENSG00000288849, MLYCD, NECAB2,
MBTPS1, ENSG00000260018, HSDL1, DNAAF1, TAF1C, ATP2C2, MEAK7, AC025280.2, KIAA0513, ENSG00000289551, GSE1, RN7SL381P, CLMB, COX4I1, EMC8, C16orf95, C16orf95-DT, FBXO31, MAP1LC3B, KLHDC4, ENSG00000260498, BANP, ZFPM1, MVD, SNAI3-AS1,
RNF166, CTU2, ENSG00000224888, PIEZO1, APRT, GALNS, TRAPPC2L, ZNF778-DT, ANKRD11, CPNE7, SPATA2L, VPS9D1, ZNF276, MC1R, ENSG00000198211, DEF8, DBNDD1, DRC4, VPS53, GEMIN4, DBIL5P, MYO1C, PITPNA, RPA1, SMYD4,
RTN4RL1, OVCA2, AC090617.10, MIR212, MIR132, HIC1, SMG6, SRR, SGSM2, TSR1, ENSG00000289388, PAFAH1B1, AC027796.1, CTNS, SHPK, ENSG00000262304, NCBP3, MED11, AC091153.4, RN7SL784P, PFN1, CAMTA2, AC004771.3, ZNF232, ZNF232-AS1,
ZNF594, ZNF594-DT, C1QBP, SMIM48, WSCD1, SLC13A5, ALOX12P2, RNASEK-C17orf49, BACC1, BCL6B, DLG4, DVL2, GABARAP, ENSG00000279641, ELP5, CTDNEP1, CLDN7, ENSG00000262302, SLC2A4, EIF5A, KCTD11, PLSCR3, TMEM102, CHRNB1, ZBTB4,
ENSG00000181222, SENP3, SHBG, FXR2, WRAP53, TP53, DNAH2, KDM6B, CYB5D1, NAA38, CHD3, PER1, BORCS6, ENSG00000279152, PFAS, KRABD2, AC135178.4, RPL26, ENSG00000263809, ENSG00000288750, MYH10, PIK3R5, PIK3R5-DT, CFAP52, GAS7,
SCO1, ADPRM, MAP2K4, RPL21P122, ARHGAP44, ARHGAP44-AS1, LINC02093, HS3ST3A1, COX10, COX10-DT, PMP22, LOC124903931, ENSG00000279660, ADORA2B, TTC19, ZSWIM7, CENPV, UBB, ENSG00000239203, RASD1, PEMT, AC020558.1, RAI1, MIR6777, DRG2,
ALKBH5, LLGL1, FLII, B9D1, MAPK7, ALDH3A1, SPECC1, SPECC1-DT, USP22, AC068418.1, ENSG00000264431, ENSG00000264970, WSB1, MIR4522, LINC03146, KSR1, LYRM9, ENSG00000266202, TMEM97, TNFAIP1, IFT20, POLDIP2, VMA12, ENSG00000258924, H3P41,
RSKR, AC005726.1, PROCA1, TLCD1, TRAF4, AC010761.2, AC010761.5, FAM222B, ENSG00000264138, ERAL1, FLOT2, AC024267.6, DHRS13, MYO18A, ABHD15, GIT1, AC104564.4, ANKRD13B, AC104984.3, BLMH, RAB11FIP4, COPRS, UTP6, LRRC37B, ENSG00000264300,
ENSG00000265574, C17orf75, PSMD11, CDK5R1, MYO1D, MYO1D-DT, TMEM98, LIG3, RFFL, RAD51D, NLE1, PEX12, LASP1, ENSG00000280177, CDK12, PNMT, MIEN1, PSMD3, ENSG00000265799, SNORD124, MIR6884, THRA, MSL1, WIPF2, RARA,
ENSG00000287644, RARA-AS1, TOP2A, IGFBP4, ENSG00000278954, EIF1, JUP, KLHL11, C17orf113, RAB5C, ENSG00000267261, ENSG00000267658, KCNH4, STAT5B, STAT5A, PSMC3IP, AC067852.5, PLEKHH3, AC100793.2, EZH1, BECN1, PSME3, MIR6781, PTGES3L-AARSD1, RUNDC1,
PTGES3L, RND2, NBR1, ENSG00000267002, LINC00910, DHX8, DUSP3, MPP2, FAM215A, ENSG00000261514, G6PC3, HROB, UBTF, AC003102.1, ENSG00000288877, SLC25A39, LOC124904009, GRN, FAM171A2, ADAM11, PLCD3, ACBD4, HEXIM1, AC142472.1, HEXIM2,
ENSG00000224505, FMNL1, ENSG00000267121, GOSR2, ENSG00000261886, ENSG00000262633, ENSG00000291209, ENSG00000262879, ITGB3, ENSG00000259753, TBKBP1, TBX21, SP2, ENSG00000264920, ENSG00000263798, CDK5RAP3, SKAP1-AS2, HOXB-AS3, HOXB3, HOXB5, PHOSPHO1, NGFR, AC006487.2, NXPH3, SLC35B1,
AC015795.1, FAM117A, AC009720.1, ITGA3, PICART1, PPP1R9B, H1-9P, COL1A1, LRRC59, RSAD1, LUC7L3, TOB1, TOB1-AS1, NME1-NME2, NME1, NME2, TOM1L1, COX11, STXBP4, PCTP, MIR3614, COIL, AKAP1, AKAP1-DT, CUEDC1,
AC015813.4, DYNLL2, DYNLL2-DT, MKS1, LPO, LOC105371841, TSPOAP1, SUPT4H1, MTMR4, ENSG00000289147, SEPTIN4, TRIM37, LOC124904039, GDPD1, HEATR6, ENSG00000267416, LOC100996660, AC025048.7, AC025048.1, H3P42, LINC02875, MED13, ENSG00000289293, TLK2, TANC2,
AC005972.3, CYB561, KCNH6, SMARCD2, TCAM1P, POLG2, SMURF2, ENSG00000272400, LRRC37A3, RGS9, PRKCA, HELZ, PITPNC1, NOL11, BPTF, AMZ2, AC005332.4, ENSG00000290793, CDC42EP4, RPL38, BTBD17, GPR142, RAB37, NHERF1, ENSG00000266036,
MIR3615, GRIN2C, USH1G, OTOP2, CDR2L, MRPL58, NT5C, ENSG00000279035, SUMO2, MIF4GD, MIF4GD-DT, SLC25A19, CASKIN2, TSEN54, LLGL2, SMIM5, GALK1, H3-3B, WBP2, TRIM47, TRIM65, AC087289.2, MRPL38, ACOX1, TEN1,
TEN1-CDK3, CDK3, RNF157-AS1, SPHK1, JMJD6, METTL23, MFSD11, SRSF2, MIR636, MGAT5B, SEC14L1, SNHG20, SCARNA16, MIR6516, SEPTIN9, TNRC6C, SYNGR2, TK1, AFMID, ENSG00000279886, ENSG00000267676, ENSG00000267737, SOCS3, SOCS3-DT, CYTH1,
USP36, RBFOX3, CBX2, CBX8, CBX4, CCDC40, TBC1D16, GAA, RNF213, ENDOV, RNF213-AS1, BAIAP2, RENO1, AC110285.5, NPLOC4, TSPAN10, AC139530.1, ENSG00000262660, MRPL12, SLC25A10, MCRIP1, ARHGDIA, NPB, PCYT2, SIRT7,
MAFG, MAFG-AS1, MILIP, AC145207.1, ASPSCR1, CENPX, RAC3, DCXR, DCXR-DT, DUS1L, FASN, CCDC57, SLC16A3, MIR6787, ENSG00000279066, MIR4525, FN3K, LINC01925, CETN1, CLUL1, ENOSF1, YES1, AP000894.4, SMCHD1, CBX3P2,
MYL12B, MYL12-AS1, TGIF1, ENSG00000177337, AP002478.2, ARHGAP28, ENSG00000266441, PTPRM, ENSG00000266149, RAB12, ANKRD12, NDUFV2-AS1, TWSG1, TWSG1-DT, AP001033.3, PPP4R1, ENSG00000263627, VAPA, MIR7153, MPPE1, AP001269.4, IMPA2, ENSG00000267533, ANKRD62, LOC100533852,
AP005264.1, TUBB6, SPIRE1, PSMG2, CEP76, PTPN2, SEH1L, RNMT, MIMS1, MC5R, ESCO1, SNRPD1, ABHD3, NPC1, OSBPL1A, WBP2P1, DSC2, ENSG00000265888, DSG2, AC021549.1, B4GALT6, AC017100.1, TRAPPC8, AC009831.1, RNF138,
ENSG00000265008, GAREM1, LOC112268208, ZNF396, INO80C, ENSG00000267140, ENSG00000289891, GALNT1, TPGS2, KIAA1328, ATP5F1A, ARK2N, IER3IP1, ENSG00000267228, ENSG00000287673, CTIF, SMAD7, MYO5B, CXXC1, ELAC1, ENSG00000267699, MBD2, C18orf54, STARD6, TCF4,
LOC105372126, ATP8B1-AS1, TNFRSF11A, PHLPP1, BCL2, HMSD, CNDP2, ENSG00000266256, ZNF236, AC123786.3, NFATC1, TXNL4A, RBFA, AC090360.1, PARD6G, ENSG00000282508, SHC2, MADCAM1, TPGS1, ENSG00000266933, CDC34, POLRMT, FGF22, FSTL3, PALM,
PTBP1, CFD, KISS1R, WDR18, GRIN3B, AC004528.1, TMEM259, RNU6-2, GPX4, ATP5F1D, MIDN, ENSG00000288704, CIRBP, FAM174C, EFNA2, NDUFS7, GAMT, DAZAP1, RPS15, C19orf25, PLK5, ADAMTSL5, MEX3D, MBD3, TCF3,
ATP8B3, REXO1, AC012615.1, CSNK1G2, MKNK2, MOB3A, IZUMO4, LINGO3, AC092068.2, SLC39A3, ENSG00000267001, SGTA, ZNF554, TLE2, TLE5, ENSG00000252408, MFSD12, AC005786.2, GIPC3, PIP5K1C, APBA3, MRPL54, ATCAY, EEF2, ZBTB7A,
MAP2K2, YJU2, ENSG00000280247, FSD1, MPND, SH3GL1, PLIN5, SEMA6B, MYDGF, DPP9, FEM1A, AC005523.1, TICAM1, UHRF1, PTPRS, RPL36, CATSPERD, LONP1, NRTN, ENSG00000289543, ENSG00000284490, MLLT1, GTF2F1, ENSG00000214347, MIR6790,
DENND1C, GPR108, MIR6791, TRIP10, MCOLN1, TRAPPC5, MAP2K7, AC010336.1, SNAPC2, CTXN1, ENSG00000269139, TIMM44, AC010336.8, ELAVL1, CERS4, MARCHF2, ENSG00000267986, ACTL9, ENSG00000196605, PIN1, PIN1-DT, OLFM2, ANGPTL6, EIF3G, MIR4322,
S1PR2, AC011511.3, ICAM1, ICAM5, ICAM4-AS1, ICAM3, CDC37, MIR1181, PDE4A, KEAP1, S1PR5, KRI1, CDKN2D, ILF3, ILF3-DT, QTRT1, CARM1, SMARCA4, LDLR, SPC24, ENSG00000267082, PLPPR2, EPOR, MIR7974, ZNF627,
ENSG00000289985, ZNF69, ZNF136, ENSG00000269242, DHPS, ENSG00000285589, HOOK2, JUNB, AC018761.2, RTBDN-AS1, MAST1, CALR, DAND5, LYL1, TRMT1, NACC1, STX10, IER2, AC011446.3, ENSG00000267598, MRI1, ENSG00000267519, PALM3, MISP3, MIR1199,
ENSG00000141858, PRKACA, ASF1B, ADGRL1-AS1, PKN1, PTGER1, DNAJB1, ADGRE2, BRD4, LOC124904643, AKAP8L, AC004597.1, LOC729654, TPM4, RAB8A, FAM32A, KLF2, MED26, ENSG00000141979, TMEM38A, SMIM7, ENSG00000268790, F2RL3, ANKLE1, MRPL34,
ABHD8, CCDC194, MVB12A, AC010319.3, TMEM221, AC010319.5, PGLS, PGLS-DT, UNC13A, RPL18A, ARRDC2, MAST3, PIK3R2, ENSG00000268173, MPV17L2, PDE4C, CIST1, JUND, MIR3188, LSM4, GDF15, MIR3189, SSBP4, ISYNA1, REX1BD,
UPF1, GDF1, CERS1, HOMER3, SUGP2, ARMC6, SLC25A42, HAPLN4, GATAD2A, GMIP, ZNF14, ENSG00000266904, ZNF56P, LINC00664, ZNF43, AC005381.1, ENSG00000283403, LOC100420587, VSTM2B, VSTM2B-DT, AC011474.2, PLEKHF1, CCNE1, URI1, ZNF536,
AC005597.1, ENSG00000267760, ZNF507, ANKRD27, RGS9BP, WDR88, ENSG00000289378, AC008738.1, CEBPA, CEBPA-DT, CEBPG, PEPD, KCTD15, ZNF181, AC020910.5, SCN1B, LGI4, FXYD7, LSR, ENSG00000288942, USF2, DMKN, AD000090.1, KMT2B, IGFLR1,
HSPB6, PROSER3, ENSG00000267786, SDHAF1, WDR62, THAP8, POLR2I, ENSG00000279504, CAPNS1, AC092295.1, ZNF260, ZNF529, ZNF529-AS1, ZNF829, ZNF568, ZNF585A, ZNF540, ZNF571-AS1, ZNF607, ENSG00000267552, DPF1, PPP1R14A, AC005625.1, PSMD8, AC005789.1,
TSLIG3C, HNRNPL, SIRT2, NFKBIB, SARS2, MRPS12, PAK4, GMFG, SAMD4B, AC011445.2, PAF1, MED29, ZFP36, PLEKHG2, TIMM50, DLL3, SELENOV, EID2, FBL, PSMC4, MAP3K10, TTC9B, PLD3, C19orf47, PRX,
SERTAD1, AC010271.2, SPTBN4, LTBP4, ITPKC, COQ8B, RAB4B, ENSG00000171570, EGLN2, AXL, HNRNPUL1, TMEM91, TGFB1, RPS19, ERFL, POU2F2, ENSG00000254887, MIR4323, DEDD2, CIC, TMEM145, MEGF8, ENSG00000213904, IRGQ, PLAUR,
ZNF180, PVR, BCL3, NECTIN2, CLPTM1, PPP1R37, ENSG00000267348, TRAPPC6A, BLOC1S3, MARK4, PPP1R13L, ERCC1, RTN2, PPM1N, VASP, EML2, EML2-AS1, QPCTL, SNRPD2, ENSG00000279407, ENSG00000267395, FOXA3, IRF2BP1, NANOS2, IGFL4,
HIF3A, PPP5C, ENSG00000269151, CCDC8, PPP5D1P, AC008635.1, STRN4, FKRP, SLC1A5, AC008622.2, NPAS1, SAE1, MIR3190, MIR3191, BBC3, LOC124904731, DHX34, ENSG00000288827, KPTN, ENSG00000268061, BICRA, AC010519.1, BICRA-AS2, EHD2, RPL23AP80,
ENSG00000271150, ODAD1, TMEM143, SYNGR4, KDELR1, GRWD1, DBP, SEC1P, BCAT2, HSD17B14, BAX, GYS1, RUVBL2, ENSG00000267335, CGB1, NTF4, AC008687.3, ENSG00000283663, LIN7B, PPFIA3, PTH2, FLT3LG, ENSG00000273189, COX6CP7, PRR12,
SCAF1, BCL2L12, IRF3, PRMT1, PTOV1, PTOV1-AS1, Metazoa_SRP, KCNC3, POLD1, ENSG00000142539, ENSG00000268518, ENSG00000289950, AC010325.2, ENSG00000267905, ZNF766, ZNF808, LOC137778871, ZNF83, LOC122539214, ZNF611, ZNF600, ENSG00000290987, ZNF525, ZNF765, ZNF761,
TPM3P9, MYADM, ENSG00000228323, PRKCG, CACNG7, PPP1R12C, AC010327.8, TNNT1, ENSG00000267110, DNAAF3, LOC124904795, BRSK1, KMT5C, AC020922.4, ENSG00000279063, ZNF865, ZNF580, U2AF2, ZNF582, ZNF582-DT, PEG3, ZNF460, ZNF460-AS1, ZNF772, ENSG00000268163,
ENSG00000268266, ZNF416, ZNF134, ZNF417, ENSG00000269476, ZNF256, LOC124904784, ZSCAN22, LOC105372480, ZNF837, ENSG00000232098, ZNF324B, ZNF446, AC012313.7, SLC27A5, AC012313.9, ZBTB45, TRIM28, CHMP2A, RPL23AP79, TMEM18, TMEM18-DT, TRAPPC12, RSAD2, CMPK2,
RNF144A, GRASLND, ENSG00000236008, ID2-AS1, ID2, AC093904.1, ASAP2, ADAM17, ENSG00000271855, YWHAQ, ENSG00000243491, TAF1B, GRHL1, LOC105373422, CYS1, RRM2, HPCAL1, LOC101929691, ODC1, ENSG00000257135, NOL10, RN7SL832P, PDIA6, FLJ33534, CIMIP5,
ROCK2, LPIN1, TRIB2, AC009486.2, TTC32, ENSG00000271991, SDC1, PUM2, HS1BP3, GDF7, LOC107985792, MFSD2B, TP53I3, NCOA1, CENPO, PTRHD1, AC012073.1, POMC, DNMT3A, ENSG00000289567, KIF3C, GAREM2, CIMIP2C, DPYSL5, TMEM214,
OST4, KHK, CAD, SLC30A3, EIF2B4, SNX17, KRTCAP3, FOSL2, PPP1CB, LOC100505774, TRMT61B, LCLAT1, GALNT14, EHD3, SPAST, BIRC6, LTBP1, RASGRP3, CYP1B1-AS1, CYP1B1, ATL2, ENSG00000271443, HNRNPLL, SOS1, MTA3,
ENSG00000232202, ZFP36L2, LINC01126, AC010883.1, AC093702.1, SRBD1, PRKCE, LINC02583, LOC124906002, ENSG00000284608, RHOQ, ATP6V1E2, PIGF, SOCS5, ENSG00000222005, TTC7A, MCFD2, CALM2, ENSG00000273269, FOXN2, PPP1R21, ENSG00000272663, CHAC2, SPTBN1, EML6,
RTN4, CCDC88A, PPP4R3B-DT, PPP4R3B, ENSG00000233723, REL, REL-DT, AHSA2P, XPO1, LOC107985767, ENSG00000289855, CCT4, B3GNT2, EHBP1, OTX1, PELI1, AC012368.1, ENSG00000226756, SERTAD2, SLC1A4, RAB1A, LINC01829, PNO1, DNAAF10, PPP3R1,
AC017083.1, PPP3R1-AS1, LINC01890, ANTXR1, NFU1, AAK1, AC092431.1, MXD1, PCBP1, PCBP1-AS1, PCYOX1, SNRPG, TIMCC, AC022201.2, ENSG00000235035, ADD2, ATP6V1B1-AS1, RN7SL160P, TEX261, LOC105374796, ENSG00000258881, SPR, SFXN5, ALMS1, ENSG00000285068,
DUSP11, TET3, ENSG00000257800, BOLA3, BOLA3-DT, MTHFD2, AC073263.2, SLC4A5, DCTN1, RTKN, MOGS, AC005041.5, TTC31, CCDC142, PCGF1, DOK1, LOC102724497, HK2, TACR1, ENSG00000230477, LOC124906195, GCFC2, AC005034.6, CTNNA2, ENSG00000182814,
TMSB10, AC022210.2, KCMF1, ENSG00000290085, TCF7L1, TCF7L1-IT1, CAPG, AC062037.3, TMEM150A, USP39, C2orf68, ENSG00000229498, ST3GAL5, ENSG00000232504, CD8A, EIF2AK3, RPIA, IGKV6D-41, ENSG00000287362, MRPS5, FAHD2A, ENSG00000291176, ADRA2B, STARD7, ENSG00000204685,
TMEM127, CIAO1, NEURL3, CNNM4, CNNM3, ENSG00000289135, ANKRD39, SEMA4C, FAM178B, ANKRD36, ACTR1B, LOC124900516, TMEM131, INPP4A, UNC50, COA5, TSGA10, LIPT1, ENSG00000273155, TXNDC9, EIF5B, REV1, CHST10, NPAS2, CREG2,
MAP4K4, IL1R1, IL18R1, ENSG00000233639, TGFBRAP1, FHL2, NCK2, LIMS1, GCC2-AS1, BCL2L11, MERTK, ZC3H6, TTL, POLR1B, CHCHD5, SLC20A1, ENSG00000237753, CKAP2L, DDX11L2, LINC01191, AC110769.1, DDX18, ENSG00000236255, CCDC93, ENSG00000279227,
C1QL2, SCTR-AS1, PTPN4, EPB41L5, TMEM185B, GLI2, TFCP2L1, TSN, ENSG00000286481, AC012508.1, AC012508.2, LOC105373604, AC068282.2, LIMS2, GPR17, HS6ST1, SMPD4, MZT2B, VMA22, IMP4, PTPN18, KLF2P2, FAR2P2, FAM168B, MED15P3,
SMPD4BP, MZT2A, LINC03124, CCNT2, ENSG00000224043, UBXN4, MCM6, CXCR4, ZEB2, ACVR2A, EPC2, AC105402.4, LYPD6, RND3, NMI, RIF1, STAM2, AC079790.2, FMNL2, RPRM, ACVR1C, UPP2, ACVR1, PKP4, CCDC148,
MARCHF7, AC009961.1, IFIH1, GCA, COBLL1, AC019197.1, SLC38A11, TTC21B, SCN9A, STK39, BBS5, ENSG00000251569, ENSG00000214369, METTL5, UBR3, ERICH2, ENSG00000234350, GAD1, GORASP2, TLK1, DCAF17, METTL8, METAP1D, ENSG00000288958, ITGA6,
AC078883.2, ENSG00000230104, MAP3K20, CDCA7, SP3, ENSG00000289296, ENSG00000280414, AC010894.3, ENSG00000279884, ATP5MC3, HOXD13, HOXD8, MTX2, LINC01116, LINC01117, AC074286.1, HNRNPA3, AC079305.3, MIR4444-1, NFE2L2, AC079305.1, IFT70A, RBM45, OSBPL6, CHROMR,
UBE2E3, ENSG00000236153, ITGA4, ITPRID2, ENSG00000260742, DNAJC10, NCKAP1, FSIP2, ENSG00000226747, ENSG00000224063, ENSG00000226553, GULP1, SLC40A1, ASNSD1, ASDURF, ENSG00000286165, OSGEPL1, OSGEPL1-AS1, AKAP19, HIBCH, NEMP2, NEMP2-DT, GLS, AC005540.1, STAT1,
STAT4-AS1, DNAH7, STK17B, CCDC150, ENSG00000282836, COQ10B, PLCL1, SATB2, SATB2-AS1, FTCDNL1, C2orf69, LOC101927687, SPATS2L, KCTD18, CLK1, NDUFB3, HYCC2, CFLAR, CFLAR-AS1, FZD7, AC069148.1, PSMA2P3, AC079354.2, FAM117B, ICA1L,
CYP20A1, ENSG00000289294, ENSG00000225216, ENSG00000227946, KLF7, MIR7845, CREB1, ENSG00000223725, METTL21A, FZD5, IDH1, IDH1-AS1, MAP2, PCED1CP, ATIC, MREG, RPL37A, RPL37A-DT, DIRC3, TNS1, TMBIM1, CATIP-AS1, ENSG00000288819, CTDSP1, AC021016.3,
USP37, CNOT9, BCS1L, ZNF142, TTLL4, MIR3131, NHEJ1, CNPPD1, ENSG00000290093, RETREG2, STK16, GLB1L, MIR153-1, AC114803.1, DNPEP, DNPEP-AS1, SPEG, ENSG00000286143, SPEGNB, GMPPA, FAM124B, IRS1, AC010735.2, AGFG1, MIR5703,
TRIP12, FBXO36, CAB39, ITM2C, C2orf72, PSMD1, AC017104.3, NMUR1, ENSG00000289018, PTMA, MIR1244-1, NPPC, EIF4E2, TIGD1, MIR5001, EFHD1, ENSG00000237126, ATG16L1, DGKD, AC013726.1, TRPM8, ARL4C, AGAP1, GBX2, GBX2-AS1,
ERFE, HES6, PER2, ENSG00000283635, ASB1, HDAC4, HDAC4-AS1, NDUFA10, GPC1, ANKMY1, DUSP28, RNPEPL1, HDLBP, SEPTIN2, ING5, AL034548.1, C20orf96, ZCCHC3, SOX12, TRIB3, RBCK1, SRXN1, RAD21L1, SNPH, SDCBP2,
NSFL1C, PDYN-AS1, STK35, ZNF343, NOP56, MIR1292, TMEM239, PTPRA, UBOX5, FASTKD5, LZTS3, ENSG00000289183, DNAAF9, CDC25B, CENPB, AP5S1, MAVS, SMOX, PRNT, AL133396.2, TMEM230, PCNA, CDS2, GPCPD1, CHGB,
TRMT6, MCM8, ENSG00000286235, TMX4, ENSG00000229766, ANKEF1, JAG1, ENSG00000224961, RRBP1, DTD1, CFAP61, CRNKL1, KIZ, XRN2, AL117332.1, GZF1, NAPB, APMAP, AL035661.2, ENTPD6, PYGB, ZNF337, ENSG00000226465, FRG1CP, ENSG00000291100,
ENSG00000282870, LOC107985433, FRG1BP, ENSG00000277112, ENSG00000290900, RNA5SP528, DEFB123, HM13, BCL2L1, TPX2, ENSG00000289492, PDRG1, ENSG00000226239, POFUT1, PLAGL2, C20orf203, DNMT3B, ACTL10, E2F1, ZNF341, LOC124904890, GGT7, MYH7B, GSS, TRPC4AP,
ERGIC3, CPNE1, RBM12, SCAND1, MYL9, NDRG3, DSN1, MTCL2, RBL1, AL136172.1, RPN2, SRC, VSTM2L, TTI1, RPRD1B, TGM2, SNHG17, SNHG11, ARHGAP40, PPP1R16B, SACK1D, DHX35, ENSG00000261431, AL023803.3, MAFB,
TOP1, L3MBTL1, FITM2, HNF4A-AS1, TTPAL, ENSG00000132832, KCNK15, LINC01260, AL118522.1, TOMM34, STK4, STK4-DT, ENSG00000283142, LOC101929863, ENSG00000233352, RBPJL, SDC4, SYS1, SYS1-DBNDD2, DBNDD2, WFDC2, DNTTIP1, WFDC3, CTSA, NEURL2,
PCIF1, AL162458.1, ZNF335, NCOA5, CDH22, ELMO2, AL133520.1, SLC2A10, NCOA3, AL035106.1, PREX1, ARFGEF2, ZNFX1, ZFAS1, SNORD12C, ENSG00000274760, ENSG00000277830, KCNB1, RNF114, SNAI1, UBE2V1, PEDS1-UBE2V1, PEDS1, CEBPB, CEBPB-AS1,
RIPOR3, BCAS4, ADNP, ADNP-AS1, NFATC2, ZFP64, ZNF217, PFDN4, RBM38, CTCFL, PMEPA1, NKILA, VAPB, GNAS, GNAS-AS1, ENSG00000274491, ENSG00000275069, CTSZ, SYCP2, FAM217B, PPP1R3D, TAF4, LOC105372705, LSM14B, ENSG00000289236,
PSMA7, SS18L1, ADRM1, AL354836.1, CABLES2, AL499627.1, SLCO4A1, AL357033.1, OGFR, OGFR-AS1, DIDO1, GID8, ENSG00000272259, MIR124-3, YTHDF1, EEF1A2, PPDPF, PTK6, STMN3, RTEL1, RTEL1-TNFRSF6B, ARFRP1, ZGPAT, ENSG00000273154, ZBTB46,
TPD52L2, ENSG00000268858, ENSG00000290226, DNAJC5, UCKL1, SAMD10, PRPF6, SOX18, NRIP1, USP25, CXADR, C21orf91, MRPL39, JAM2, APP, APP-DT, ENSG00000156273, SOD1, ENSG00000234509, SCAF4, URB1, ENSG00000256073, EVA1C, IFNGR2, ENSG00000289939,
DONSON, RCAN1, ENSG00000288711, ATP5MFP1, HLCS, HLCS-AS1, TTC3, PIGP, DYRK1A, AP001437.1, AP001437.2, KCNJ6, ETS2, BRWD1, ENSG00000255568, HMGN1, GET1, BACE2, MIR3197, PRDM15, ZBTB21, ZNF295-AS1, ABCG1, SLC37A1, PDE9A,
HSF2BP, RRP1B, PDXK, RRP1, ENSG00000288593, TRAPPC10, PFKL, AP001062.1, AP001062.3, AP001062.2, CFAP410, SUMO3, ITGB2, SLX9, LINC01547, ADARB1, SSR4P1, COL18A1, ENSG00000273796, MIR6815, SLC19A1, ENSG00000288885, LSS, MCM3AP-AS1, MCM3AP,
YBEY, PCNT, LOC128092249, DIP2A, ENSG00000289421, PRMT2, AP000547.3, TPTEP1, IL17RA, TMEM121B, LINC01664, HDHD5, BCL2L13, MICAL3, PEX26, AC016027.1, ENSG00000288683, DGCR5, DGCR2, AC004471.1, ENSG00000260924, ENSG00000289481, SLC25A1, HIRA, MRPL40,
SEPTIN5, SEPT5-GP1BB, GP1BB, TBX1, GNB1L, RTL10, ENSG00000289960, COMT, TANGO2, AC006547.2, TRMT2A, RANBP1, ZDHHC8, LINC00896, RTN4R, DGCR6L, AC007663.3, ENSG00000215493, KLHL22, TMEM191A, SNAP29, PI4KA, CRKL, AIFM3, LZTR1,
AC002470.1, THAP7, THAP7-AS1, BCRP2, UBE2L3, YDJC, SDF2L1, LOC107985532, MIR301B, MIR130B, ENSG00000284630, YPEL1, MAPK1, PPM1F, ENSG00000224086, IGLVV-66, ENSG00000233720, IGLV6-57, IGLV11-55, IGLV1-51, IGLV9-49, ENSG00000232515, IGLV1-47, IGLV3-21, ENSG00000253234,
GNAZ, RSPH14, RAB36, GUSBP11, ENSG00000290440, ZNF70, CABIN1, ADORA2A, LHFPL7, KIAA1671, LRP5L, CRYBB2P1, Z99774.1, MIATNB, ENSG00000275942, ENSG00000276991, CCDC117, ZNRF3-AS1, EMID1, RHBDD3, EWSR1, GAS2L1, NEFH, AC000035.1, THOC5,
NF2, MTMR3, LIF, LIF-AS2, CASTOR1, RNF215, MTFP1, GAL3ST1, SLC35E4, OSBP2, MORC2, TUG1, SMTN, LIMK2, PATZ1, ENSG00000213888, SFI1, PISD, PRR14L, YWHAH, YWHAH-AS1, ENSG00000230866, FBXO7, SYN3, HMGXB4,
Z95114.4, MIR6819, AL022313.2, EIF3D, CACNG2, ENSG00000234688, MPST, KCTD17, SH3BP1, ENSG00000285304, TRIOBP, MICALL1, MAFF, PLA2G6, TPTEP2-CSNK1E, ENSG00000291015, TOMM22, ENSG00000228274, NPTXR, PDGFB, RPL3, SNORD43, SYNGR1, TAB1, ATF4,
MRTFA, SLC25A17, ST13, XPNPEP3, EP300, MIR1281, EP300-AS1, RANGAP1, TEF, POLR3H, DESI1, XRCC6, SNU13, C22orf46P, SREBF2, TNFRSF13C, CENPM, TCF20, ENSG00000182057, LOC101927344, RRP7A, POLDIP3, Z93241.1, RNU12, ARFGAP3,
BIK, TTLL12, RTL6, SIRAL2, LOC730668, LOC124905134, PPARA, CERK, ENSG00000226954, ALG12, CRELD2, PIM3, MOV10L1, TRABD, AL022328.1, TUBGCP6, ENSG00000288871, DENND6B, PPP6R2, SCO2, KLHDC7B, SYCE3, ARSA, ENSG00000289244, TRNT1,
CRBN, SETMAR, BHLHE40-AS1, ARL8B, OXTR, BRPF1, CRELD1, TATDN2, ENSG00000272410, ENSG00000289763, SEC13, TMEM40, CAND2, RPL32, IQSEC1, NUP210, ENSG00000223398, HDAC11, HDAC11-AS1, LINC00620, WNT7A, TMEM43, SLC6A6, AC090952.2, CCDC174,
AC087591.1, RBSN, ENSG00000289750, SH3BP5, HACL1, BTD, DAZL, SATB1, ENSG00000228956, KCNH8, KAT2B, UBE2E1, RPL15, NKIRAS1, NR1D2, THRB, ENSG00000228791, ENSG00000265028, ENSG00000272554, ENSG00000229421, TOP2B, MIR4442, AZI2, ZCWPW2, ENSG00000283563,
STT3B, ENSG00000288926, DYNC1LI1, CNOT10, CRTAP, CLASP2, LRRFIP2, ENSG00000290046, ITGA9, VILL, PLCD1, SLC22A14, XYLB, ACVR2B, ACVR2B-AS1, EXOG, GORASP1, TTC21A, CSRNP1, AC092053.2, SLC25A38, AC104850.2, RPSA, MYRIP, EIF1B,
ENTPD3-AS1, CTNNB1, TRAK1, VIPR1, SEC22C, NKTR, ZBTB47, ENSG00000230084, POMGNT2, SNRK, ABHD5, MIR138-1, ENSG00000186448, ENSG00000233509, TMEM158, LIMD1, ALS2CL, TMIE, PRSS50, ENSG00000188086, PRSS43P, CCDC12, NBEAL2, SETD2, ENSG00000227398,
SCAP, ELP6, DHX30, NME6, ENSG00000289043, SHISA5, UQCRC1, SLC26A6, ENSG00000228350, NCKIPSD, ARIH2, ARIH2OS, WDR6, DALRD3, NDUFAF3, IMPDH2, AC137630.3, CCDC71, KLHDC8B, USP4, APEH, MON1A, SEMA3F, SEMA3F-AS1, GNAI2,
MIR5787, LINC03143, SEMA3B, MIR6872, IFRD2, HYAL3, NAA80, HYAL2, DOCK3, MIR4787, RBM15B, PARP3, RRP9, ABHD14B, ENSG00000272762, ABHD14A-ACY1, ABHD14A, ACY1, DUSP7, ENSG00000173366, TWF2-DT, TWF2, WDR82, PHF7, BAP1,
NT5DC2, UQCC5, SFMBT1, ENSG00000280417, AC097015.1, ERC2, TASOR, ARHGEF3, AC097358.2, IL17RD, ARF4, ENSG00000272146, AC137936.1, RPP14, HTD2, PXK, PDHB, KCTD6, AC116036.2, CADPS, THOC7, ATXN7, PSMD6, LRIG1, SUCLG2,
SUCLG2-DT, EOGT, ENSG00000244513, FRMD4B, MITF, SAMMSON, ENSG00000163602, GXYLT2, PPP4R2, LINC00960, PROS1, RIOX2, ENSG00000244153, FILIP1L, NIT2, TFG, PCNP, ZBTB11, ZBTB11-AS1, ENSG00000242759, DUBR, LINC01990, CD47, MORC1, RNU6-1236P,
ENSG00000244561, LINC01205, ENSG00000230618, C3orf52, GTPBP8, AC074044.1, USF3, NAA50, GRAMD1C, TIGIT, ZBTB20, AC026341.1, ENSG00000288896, IGSF11, ARHGAP31-AS1, CD80, LRRC58, BTNL12P, SEMA5B, ADCY5, KALRN, HEG1, ZNF148, ENSG00000289324, ENSG00000241439,
SLC41A3, SLC41A3-AS1, LOC124909426, ZXDC, TXNRD3, CHCHD6, PLXNA1, MIR6825, TPRA1, RNU2-37P, RUVBL1-AS1, RUVBL1, EEFSEC, GATA2, RPN1, RAB7A, ACAD9-DT, HMCES, AC137695.3, ENSG00000206417, H1-10, ATP2C1, BCL2L12P1, CPNE4, UBA5,
ACAD11, CDV3, TOPBP1, ENSG00000291042, SRPRB, ENSG00000240006, MSL2, PCCB, STAG1, STAG1-DT, NCK1, NCK1-DT, DZIP1L, DBR1, MRAS, PIK3CB, LINC01391, MRPS22, PRR23B, NMNAT3, PXYLP1, ENSG00000249540, RASA2, RNF7, ENSG00000285558,
GK5, TRPC1, AC072028.1, CHST2, DIPK2A, PLSCR1, GYG1, HPS3, COMMD2, TSC22D2, SERP1, EIF2A, SIAH2, ENSG00000289005, MBNL1, MBNL1-AS1, DHX36, MISO1, GMPS, TIPARP, LINC00886, LINC00881, ENSG00000289409, CCNL1, MFSD1,
AC080013.5, IQCJ-SCHIP1, IL12A, IL12A-AS1, C3orf80, ZBBX, PDCD10, GOLIM4, AC069243.1, LRRC34, LRRIQ4, SEC62, FHL1P1, GPR160, PHC3, SKIL, EIF5A2, AC061708.1, FNDC3B, ECT2, ZMAT3, ZNF639, ACTL6A, H3P13, TTC14,
TTC14-DT, B3GNT5, MCF2L2, SNHG33, KLHL24, PARL, RPSAP31, ENSG00000283765, ABCC5, EIF2B5, ENSG00000272721, DVL3, MIR1224, ALG3, EEF1AKMT4, EEF1AKMT4-ECE2, EIF4G1, CLCN2, POLR2H, EPHB3, VPS8, TMEM41A, TMEM41A-DT, MIR548AQ, IGF2BP2,
TRA2B, ETV5, ST6GAL1, RPL39L, CLDN1, IL1RAP, FGF12-AS2, PLAAT1, ENSG00000231770, TMEM44, ENSG00000229334, FAM43A, LOC124909475, XXYLT1, RNU6ATAC24P, TNK2, ENSG00000260261, TFRC, RNF168, NAA50P2, FBXO45, WDR53, ENSG00000232065, NRROS, ENSG00000288990,
PIGX, CEP19, SENP5, ENSG00000289446, NCBP2, NCBP2AS2, MELTF-AS1, MELTF, ATP5ME, MYL5, TMEM175, GAK, IDUA, FGFRL1, ENSG00000273179, CTBP1, CTBP1-DT, AC078852.2, FAM53A, FGFR3, LETM1, NSD2, NELFA, NICOL1, ASPNAT,
POLN, HAUS3, ENSG00000290263, ZFYVE28, CFAP99, AL645924.1, RNF4, FAM193A, TNIP2, SLC75A1, ENSG00000249673, HTT-AS, ADRA2C, ENSG00000284727, ENSG00000290888, NSG1, STX18, STX18-AS1, MSX1, EVC, PPP2R2C, MRFAP1L1, BLOC1S4, KIAA0232, TBC1D14,
AC097382.3, TADA2B, CFAP184, SORCS2, ACOX3, TRMT44, WDR1, RNA5SP155, ENSG00000289865, ZNF518B, BOD1L1, MIR5091, ENSG00000250634, QDPR, ZCCHC4, SMIM20, STIM2, STIM2-AS1, PGCKA1, PGM2, KLHL5, UGDH, UGDH-AS1, UBE2K, PDS5A,
N4BP2, ENSG00000205794, RBM47, APBB2, LINC00682, SLC30A9, BEND4, GNPDA2, COMMD8, LOC107986277, NIPAL1, CNGA1, SLAIN2, FRYL, KIT, SRD5A3, ENSG00000288695, CLOCK, ENSG00000272969, NMU, CEP135, EXOC1-AS1, PAICS, PPAT, REST,
UBA6, UBA6-DT, UTP3, RUFY3, AC009570.1, GRSF1, MOB1B, MOB1B-AS1, ADAMTS3, CXCL1, CXCL3, CXCL2, ENSG00000289241, AREG, G3BP2, USO1, NUP54, ENSG00000286074, SCARB2, FAM47E, FAM47E-STBD1, CNOT6L, BMP2K, BMP2K-DT, PRDM8,
CFAP299, ENSG00000284516, HNRNPD, ENSG00000272677, HNRNPDL, ENOPH1, LIN54, COQ2, WDFY3, WDFY3-AS2, AFF1, C4orf36, KLHL8, HERC6, HERC5, TIGD2, EIF4E, AC019131.1, METAP1, DNAJB14, PPP3CA, PPP3CA-DT, SLC39A8, NFKB1, AF213884.3,
UBE2D3, ENSG00000246560, CISD2, BDH2, CXXC4-AS1, PPA2, CYP2U1, CYP2U1-AS1, SEC24B, SEC24B-AS1, CASP6, PITX2, FAM241A, AP1AR, ENSG00000260526, NEUROG2-AS1, UGT8, PRSS12, SEC24D, USP53, ENSG00000178636, PDE5A, ANXA5, CCNA2, TRPC3-AS1,
BBS12, ENSG00000224786, SPRY1, ANKRD50, HSPA4L, MFSD8, ABHD18, PGRMC2, JADE1, NOCT, RAB33B, RAB33B-AS1, CLGN, ELMOD2, RNF150, NOAZFP, USP38, USP38-DT, GAB1, ANAPC10, ABCE1, ENSG00000285713, OTUD4, SMAD1, ENSG00000151611,
LSM6, RPS3A, PRSS48, ARFIP1, TIGD4, MND1, NPY2R, ENSG00000250538, LOC105377503, GUCY1B1, ENSG00000249819, GASK1B-AS1, ETFDH, C4orf46, RAPGEF2, TMEM192, KLHL2, DDX60, SH3RF1, NEK1, CLCN3, ENSG00000229204, GALNT7, GALNT7-DT, ENSG00000290017,
SAP30-DT, SAP30, SPCS3, SPCS3-AS1, ENSG00000289149, DCTD, ING2, ING2-DT, CASP3, PRIMPOL, ACSL1, ENSG00000286256, SLC25A4, SNX25, CCDC110, ENSG00000249679, PDLIM3, CYP4V2, FLJ38576, MTNR1A, ENSG00000272297, AC021087.4, SDHA, CCDC127, ENSG00000260774
